microRNA set: signal recognition particle (GO:0048500)
Species: Mus musculus
Database: miEAA, GO Annotations indirect mature

microRNAs (10):
mmu-miR-34b-5p, mmu-miR-425-5p, mmu-miR-674-5p, mmu-miR-3473d, mmu-miR-466f, mmu-miR-362-3p, mmu-miR-329-3p, mmu-miR-15a-5p, mmu-miR-466i-3p, mmu-miR-466f-5p
